Organism: Danio rerio
Source: FishEnrichr library Phenotype GeneRIF
Set type: genes linked to the term through PubMed papers that mention both

Genes (11):
- dkk3b (dickkopf WNT signaling pathway inhibitor 3b)
- 192346
- jak2a (Janus kinase 2a)
- lbx2 (ladybird homeobox 2)
- mtmr8 (myotubularin related protein 8)
- calcr (calcitonin receptor)
- myod1 (myogenic differentiation 1)
- mkxa (mohawk homeobox a)
- myf5 (myogenic factor 5)
- nr3c1 (nuclear receptor subfamily 3, group C, member 1 (glucocorticoid receptor))
- pou5f3 (POU domain, class 5, transcription factor 3)

Set: somite 13
